Organism: Homo sapiens
Source: LncTarD

Positively regulated targets (1):
- CADM1 (cell adhesion molecule 1): Non-small cell lung cancer, cell viability(+); PMID 28765887

Regulator (lncRNA or gene): RP11-713B9.1
